Organism: Canis lupus familiaris
Source: Gene Ontology annotations
Aspect: biological process
Evidence codes: IEA electronic annotation

Genes annotated directly (1):
- SCN11A (sodium voltage-gated channel alpha subunit 11): involved in, IEA

GO term: behavioral response to acetic acid induced pain
Any process that results in a change in the behaviour of an organism as a result of an acetic acid pain stimulus.
Identifier: GO:0061367
Parent terms: is a behavioral response to chemical pain
